Compound: ETIDOCAINE HYDROCHLORIDE
Species: Homo sapiens
Database: DGIdb

Targets (10):
- SCN10A (sodium voltage-gated channel alpha subunit 10): blocker; ChEMBL
- SCN11A (sodium voltage-gated channel alpha subunit 11): blocker; ChEMBL
- SCN1A (sodium voltage-gated channel alpha subunit 1): blocker; ChEMBL
- SCN2A (sodium voltage-gated channel alpha subunit 2): blocker; ChEMBL
- SCN3A (sodium voltage-gated channel alpha subunit 3): blocker; ChEMBL
- SCN4A (sodium voltage-gated channel alpha subunit 4): blocker; ChEMBL
- SCN5A (sodium voltage-gated channel alpha subunit 5): blocker; ChEMBL
- SCN7A (sodium voltage-gated channel alpha subunit 7): blocker; ChEMBL
- SCN8A (sodium voltage-gated channel alpha subunit 8): blocker; ChEMBL
- SCN9A (sodium voltage-gated channel alpha subunit 9): blocker; ChEMBL
